Set: phosphate ion transport
Species: Homo sapiens
Database: Harmonizome dataset GO Biological Process Annotations 2023
Description: The directed movement of phosphate into, out of or within a cell, or between cells, by means of some agent such as a transporter or pore. (Gene Ontology, GO_0006817)
Link: http://amigo.geneontology.org/amigo/term/GO_0006817
Set type: biological process
Association: gene-biological process associations from curated gene annotations
Measurement: association by literature curation

Genes (20):
- SLC34A2 (solute carrier family 34 member 2)
- SLC34A1 (solute carrier family 34 member 1)
- SLC17A7 (solute carrier family 17 member 7)
- SLC25A11 (solute carrier family 25 member 11)
- SLC34A3 (solute carrier family 34 member 3)
- SLC17A4 (solute carrier family 17 member 4)
- SLC25A10 (solute carrier family 25 member 10)
- XPR1 (xenotropic and polytropic retrovirus receptor 1)
- SLC17A6 (solute carrier family 17 member 6)
- SLC37A4 (solute carrier family 37 member 4)
- SLC17A1 (solute carrier family 17 member 1)
- SLC37A3 (solute carrier family 37 member 3)
- SLC20A1 (solute carrier family 20 member 1)
- SLC37A2 (solute carrier family 37 member 2)
- SLC17A8 (solute carrier family 17 member 8)
- SLC37A1 (solute carrier family 37 member 1)
- CYP27B1 (cytochrome P450 family 27 subfamily B member 1)
- SLC20A2 (solute carrier family 20 member 2)
- SLC25A3 (solute carrier family 25 member 3)
- SLC17A3 (solute carrier family 17 member 3)
